microRNA set: GO0010977 negative regulation of neuron projection development
Species: Homo sapiens
Database: miEAA, miRWalk GO mature

microRNAs (58):
hsa-let-7b-5p, hsa-let-7f-5p, hsa-miR-1-3p, hsa-miR-100-5p, hsa-miR-101-3p, hsa-miR-103a-3p, hsa-miR-106b-5p, hsa-miR-10a-5p, hsa-miR-122-5p, hsa-miR-124-3p, hsa-miR-128-3p, hsa-miR-1301-3p, hsa-miR-132-3p, hsa-miR-138-5p, hsa-miR-145-5p, hsa-miR-148b-3p, hsa-miR-149-5p, hsa-miR-15a-5p, hsa-miR-16-5p, hsa-miR-17-3p, hsa-miR-17-5p, hsa-miR-181a-5p, hsa-miR-184, hsa-miR-18a-3p, hsa-miR-18a-5p,
hsa-miR-192-5p, hsa-miR-196a-5p, hsa-miR-197-3p, hsa-miR-200c-3p, hsa-miR-205-5p, hsa-miR-215-5p, hsa-miR-23a-3p, hsa-miR-26b-5p, hsa-miR-27b-3p, hsa-miR-29c-3p, hsa-miR-30a-5p, hsa-miR-30c-5p, hsa-miR-32-5p, hsa-miR-324-5p, hsa-miR-326, hsa-miR-328-3p, hsa-miR-335-5p, hsa-miR-340-5p, hsa-miR-346, hsa-miR-3605-3p, hsa-miR-375-3p, hsa-miR-423-3p, hsa-miR-423-5p, hsa-miR-484, hsa-miR-615-3p,
hsa-miR-671-5p, hsa-miR-744-5p, hsa-miR-760, hsa-miR-877-3p, hsa-miR-9-5p, hsa-miR-92a-3p, hsa-miR-92b-3p, hsa-miR-99b-3p
